Mediodorsal nucleus of thalamus
Mus musculus, Enrichr library Allen Brain Atlas

Set type: genes expressed above or below the brain average in a brain structure
Resource: http://www.brain-map.org/

Up-regulated or higher (301):
Dsg3, Tgds, Wnt5b, Pkmyt1, Tox3, Ctnnb1, Ptpn4, Nkd1, Retreg1, Hjv, Nrip3, Phlpp1, Snx29, L1cam, Secisbp2l, Ankrd34c, Zfhx3, Adgrf1, Crb1, Zap70, Apol6, Fryl, Ets1, Pappa2, Srgap1,
Inpp5a, Tln2, Sptlc2, Sik3, Meox2, LOC102288414, Ptpn3, C2ORF88, Acsl3, Adarb1, Atp11a, Plekhg1, Cdkl1, Hip1r, Id4, Plcb4, Vangl1, Gdf11, Tspan14, Pakap, Otx2, Far2, C17ORF74, Vgll2, Syt9,
Zfp423, Rnf220, Ramp3, Flnb, Cacna1c, C7ORF62, Ccdc134, Tox, Inpp4b, Zic1, Lrrtm1, Col2a1, Adarb2, Xylt2, Zfp804a, Cxcl5, Avpi1, Igfbp5, Cacna1g, Tmem236, Epha1, Umodl1, Bok, Iah1, Fam20c,
Rgs16, Scai, Ly6g6c, Trpm6, Phactr4, Elmo1, Gbx2, Gpr12, Phka2, Gtf2ird1, C1qtnf6, Prkg2, Or4c3, Gsto2, Gpr4, Cacnb2, Nfatc1, Clmn, Setbp1, Tbk1, Sntb1, Rims2, Rbms1, Shisal1, Ptpn14,
Rtl3, Ntng1, Col25a1, Myo3b, Maob, Tanc1, Tnnt1, Slitrk6, Plekha7, Dop1a, Gkn2, SLC35E2B, Tgfb1, St3gal4, Rcsd1, Hmmr, Ctrc, Anapc7, Galnt17, Rreb1, Tafa4, Adgra1, Amotl1, Afap1, LHFP,
Xkr9, Sh3d19, Slc23a2, Zcchc3, Tecta, B4galt5, Cntn4, Zfp579, Rora, Gckr, Nt5dc3, Shc1, Trpv4, Nherf1, Tlk2, Galk2, Gpr151, Col12a1, Chrna4, Slc29a1, Gabrd, Rab3c, Klf6, Chst10, Gnb3,
Fign, Gjc1, Smad2, St6galnac3, Adamts19, Gabbr2, Arl3, Prox1, Ccdc136, SERPINB4, Cacng5, Lypd6, Lsm6, Cenpi, Nin, Shisa9, Rims3, Susd3, Lrtm2, Ttc19, Axin2, Ddah1, Map3k8, Gask1a, Ppp4r4,
Uros, Gcat, Ogg1, Rhobtb3, Kcnc2, Pde7b, Ctnnd1, Tlr9, Chst8, Rasl11a, Kcnj12, Eml1, Irag1, Adra2b, Grm1, Rbm45, Zbp1, Grk5, Timp3, Shc3, Hook1, Kitl, Oprm1, Abhd12b, Grm4,
Kcnip4, Cenpk, C15ORF26, C11ORF88, Grid2ip, Amt, Ppp2r5d, Septin10, Adamts15, Fhdc1, Osbpl5, Thsd7b, Agfg1, UTP14C, Xrra1, Tent5d, Bmal1, Dhx35, Dixdc1, Pstpip1, Gpr153, Gss, C9ORF142, Oxsr1, Mcub,
Snx31, Rad50, Tektl1, Zmat4, Creg1, Tcf7l2, Osbpl3, Tbck, Styxl2, Mif4gd, Slc7a8, Ccdc28a, Myo1b, Cwh43, Ddhd1, Dync1li1, Necab1, Gpc1, Eml3, Slc7a13, Mical2, Trpc3, Ifnb1, Rbfox1, Gabra4,
Marco, Pcdha5, Lrp10, Or14j1, Pmvk, Stxbp4, Ripk4, Atp11c, Fgf7, Mrps28, Cdan1, Pak1ip1, Cit, Tex101, Endou, Taf1, Prr11, Ndc80, Ctnnbip1, Rab37, Elf1, Dus4l, Zdhhc22, Esyt2, Pcdhgc3,
Fem1c, Ppm1n, Pdp1, Samd5, Zfp428, Asf1a, Wnk2, Cacng4, Atp10a, Pcsk9, Ybey, Prkch, Prkcd, Kcna4, Stard6, Igfbp7, Lef1, Cnksr3, Hrh3, Ero1b, Colec11, Gprin2, Sdk2, Mospd2, Gpat2,
Socs6

Down-regulated or lower (300):
Abhd11 Adam11 Adam33 Adcy3 Adgrl2 Adra1a Afdn Aff4 Agtr1a Alkbh5 Ano9 Ap1g2 Aplnr Aqp9 Arhgap22 Arnt2 Arx Asphd2 Atp13a3 Atp2b4 Atp8a1 B4galt6 Bach1 Bcl7b Bdkrb1
Best2 Brd8 C17ORF62 Cabp7 Hpca Cacna1h Cckar Cdh23 Cdk2ap1 Cdkn2b Cdkn2c Chchd6 Chst15 Cip2a Clip4 Clu Cmtm3 Cmtm4 Cnr1 Col6a1 Crhr1 Crtac1 Csk Cygb Dhcr7
Dhrs7 Dkkl1 Dlg2 Dlx2 Dlx5 Dnajb12 Dner Gpt Dpf2 Dppa5a Dpysl4 E2f3 Elmod1 Entpd6 Erap1 Erbb2 Erbb4 Erlin2 Etv3 Fgl2 Fhl5 Flt1 Fosl2 Foxj3 Frg1
Fstl5 Fundc1 Fuz Gad1 Gad2 Galk1 Gcgr Gins4 Gjd2 Gle1 Glis2 Gmfb Gmppa Gmppb Gna15 Gnaz Gng11 Gpr171 Gpr37 Gpr84 Gpr85 Grem2 Gse1 Gstm4 Gtf2h2
Gtf2h4 Guca1b Hcrtr1 Hdac7 Hectd2 Hmox1 Hpcal1 Hspa14 Htra1 Iapp Ido1 Igf2bp3 Igsf3 Ilf2 Inhbc Inpp5f Insyn2a Ipmk Irf9 Itfg1 Izumo1r Kcnc4 Kcnip1 Kcnk13 Kcnv2
KIAA0895 Kifc1 Krt7 L2hgdh L3mbtl4 Lap3 Lhx4 Lifr Lman1 Lmo2 Lsm4 Lxn Maml3 Mapre1 Mc4r Mcm3ap Mcrip2 Meis2 Mlc1 Msrb2 Mtf2 Mtfr1 Mthfd2 Muc5b Muc6
N4bp2l1 Naa10 Ncr1 Negr1 Neto1 Nfxl1 Ngef Nova1 Nptx1 Nrap Numa1 Nutf2 Olfml2b Otud6b Oxa1l P2ry12 Pabpc4 Papola Pard3 Parm1 Pax9 Pcdha7 Pdgfd Pdia3 Penk
Pfkfb3 Phactr1 Pipox Pkia Pkig Pla2g10 Pla2g2c Plaat3 Plcz1 Ppip5k2 Ppp1r7 Prelid3a Prkci Rax Prmt9 Psenen Ptprk Pxn Pycr3 Rabl3 Radil Rapgef4 Rasgef1c Rbck1 Rbl1
Rbmx2 Rcan1 Reln Rerg Retn Rgs10 Rnf128 Rnf139 Rnf213 Rpl35a Rps12 Rps19 Rps20 Rps6ka6 Rrp36 Ryr2 S1pr1 Samd4 Scamp3 Scg3 Sla Serpine1 Serpini1 Sgcd Sgpp1
Shroom2 Sigmar1 Sinhcaf Six1 Slc16a14 Slc16a4 Slc19a2 Slc22a13 Slc22a5 Slc26a6 Slc26a8 Slc27a2 Slc2a5 Slc32a1 Slc35a4 Slc35b2 Slc35h1 Nat2 Slc5a3 Slc6a1 Slc9a5 Slc9a6 Snrnp27 Soat2 Socs5
Sorcs1 Spns2 Srgap3 Ssbp2 Ssr1 Sst Sstr3 Stk40 Stn1 Syn3 Taf5 Tent5a Terf2ip Tfap2a Timm50 Tle3 Tmed4 Tmeff1 Tmem125 Tmem128 Tmem147 Tmem218 Tmem9b Tmprss11d Tnfrsf12a
Tnpo1 Tomm70a Top2b Tor1b Tpp1 Traf3ip3 Trappc2l Trerf1 Trh Trib2 Tulp4 Ubash3b Ubxn8 Ugp2 Unc5a Usp25 Vamp4 Vangl2 Washc1 Wdr18 Xk Zdhhc20 Zfp202 Zfp24 Zg16
